Organism: Canis lupus familiaris
Source: Gene Ontology annotations
Aspect: biological process
Evidence codes: IBA biological aspect of ancestor; IEA electronic annotation

Genes annotated directly (2):
- INPPL1 (inositol polyphosphate phosphatase like 1): involved in, IBA; IEA
- CILP (cartilage intermediate layer protein): involved in, IBA; IEA

GO term: negative regulation of insulin-like growth factor receptor signaling pathway
Any process that stops, prevents, or reduces the frequency, rate or extent of insulin-like growth factor receptor signaling.
Identifier: GO:0043569
Synonyms: down regulation of insulin-like growth factor receptor signaling pathway; down-regulation of insulin-like growth factor receptor signaling pathway; downregulation of insulin-like growth factor receptor signaling pathway; negative regulation of IGF receptor signaling pathway; negative regulation of IGF receptor signalling pathway; negative regulation of insulin-like growth factor receptor signalling pathway
Parent terms: is a negative regulation of signal transduction; is a regulation of insulin-like growth factor receptor signaling pathway
Regulates: negatively regulates insulin-like growth factor receptor signaling pathway
